GO term: nickel cation transmembrane transport
Species: Aspergillus nidulans FGSC A4
Database: Gene Ontology annotations
Description: The directed movement of nickel (Ni) cations across a membrane by means of some agent such as a transporter or pore.
Identifier: GO:0035444
Synonyms: nickel cation membrane transport
Parent terms: is a nickel cation transport; is a monoatomic cation transmembrane transport
Child terms with annotated genes: nickel cation import across plasma membrane (1)
Aspect: biological process
Evidence codes: IEA electronic annotation

Genes annotated directly (1):
- ANIA_06115 (HoxN/HupN/NixA family nickel/cobalt transporter): involved in, IEA
